Organism: Homo sapiens
Source: Enrichr library Rummagene signatures
Set type: gene sets mined from supplementary tables of open-access papers
Resource: https://rummagene.com/

Labelled up (37):
PRKAB2, RNF19A, GAB2, CTSB, IGSF10, GAB4, KIAA1217, LPL, C1QTNF6, ABLIM1, IGFBP1, SDK1, OSGIN2, MAP1B, FERMT2, MAP3K5, PGM2L1, PLCL1, FST, PAPPA, FOSL2, TIMP3, NNMT, LRIG1, RHOB,
MCC, NR1D1, ADAMTS5, EFHD1, SAT1, RBP1, ARSB, EMP2, UBASH3B, SYT1, IGF1R, NFE2L1

Gene list: PMC7299312-pgen.1008601.s013.xlsx-UP E P NUP Endo 1 EndoIV-Unnamed 6
Study: PMC7299312
